# interleukin-1 receptor activity

Organism: Rattus norvegicus
Source: Gene Ontology annotations
Aspect: molecular function
Evidence codes: IBA biological aspect of ancestor; IEA electronic annotation; ISO sequence orthology

Combining with interleukin-1 to initiate a change in cell activity. Interleukin-1 is produced mainly by activated macrophages and is involved in the inflammatory response.

Genes annotated directly (5):
- Il1r1 (interleukin 1 receptor type 1): enables, IEA; IBA; ISO
- Il1r2 (interleukin 1 receptor type 2): enables, IEA; IBA; ISO
- Il1rap (interleukin 1 receptor accessory protein): enables, IEA; IBA; ISO
- Il1rl1 (interleukin 1 receptor-like 1): enables, IEA
- Il1rl2 (interleukin 1 receptor-like 2): enables, IEA

Further genes annotated to more specific terms (1):
Il1rapl2

Identifier: GO:0004908
Synonyms: IL-1 receptor activity; IL-1R
Parent terms: is a cytokine receptor activity
Child terms with annotated genes: interleukin-1, type I, activating receptor activity (1); interleukin-1, type II, blocking receptor activity (2)
